potassium ion import across plasma membrane
Candida tropicalis MYA-3404, Gene Ontology annotations

The directed movement of potassium ions from outside of a cell, across the plasma membrane and into the cytosol.

Identifier: GO:1990573
Parent terms: is a potassium ion transmembrane transport; is a inorganic cation import across plasma membrane
Aspect: biological process
Evidence codes: IEA electronic annotation

Genes annotated directly (1):
- TRK1 (Trk1p): acts upstream of or within, IEA
